Gene set: ASTRAL MICROTUBULE
Species: Homo sapiens
Database: Enrichr library COMPARTMENTS Curated 2025
Set type: proteins located in a subcellular compartment
Resource: https://compartments.jensenlab.org/Search

Genes (9):
- CCSAP (centriole, cilia and spindle associated protein)
- FAM161A (FAM161 centrosomal protein A)
- KIF18A (kinesin family member 18A)
- KIF18B (kinesin family member 18B)
- MAP9 (microtubule associated protein 9)
- MAPRE1 (microtubule associated protein RP/EB family member 1)
- MAPRE3 (microtubule associated protein RP/EB family member 3)
- NUMA1 (nuclear mitotic apparatus protein 1)
- PAFAH1B1 (platelet activating factor acetylhydrolase 1b regulatory subunit 1)
